# ZNF189 (zinc finger protein 189)

Organism: Homo sapiens
Source: ChEA3 tissue library, ovary
Content: genes co-expressed with the factor in samples of this tissue

Co-expressed genes (300):
ALDH3A2, ZFAND5, HSD11B1, DHCR24, KLHL4, ELOVL5, SLC47A1, APPL2, CUL4B, ACSL4, RP11-1113L8.2, TCAF1, SLC46A3, HSD3B2, STAR, MAP3K5, RPL17P46, DPYSL3, SMARCA1, CMAS, SPHKAP, CYP51A1P2, PTGS2, MGARP, PRKX,
KIF13B, TMEM229A, UGP2, SORBS2, RHOU, HDC, LCN9, CCKBR, OCRL, PORCN, CTB-50E14.5, PRKAR2B, CCDC69, CYP11A1, RP11-815D16.1, TMX4, MBOAT4, NR5A2, TAB3, GASK1B, BNIP3L, MRO, FKBP5, CDC14B, ZEB2,
HSD3BP1, FHOD3, INHA, TNFSF11, SCARB1, IL6ST, FNDC4, USP13, ARHGAP20, HS2ST1, CHST3, MSMO1, AADAC, ATP1A1, GREB1, PXYLP1, AQP2, ALAD, ECE1, AC013461.1, ITPR1, PCNX1, GLDN, TMEM200A, PEG3,
CYP51A1, RGL1, TGM4, THBS4, FLRT2, SLC6A6, HMGCR, GATA4, ADAMTS9, RDX, SCD, RTL9, PLA2G4A, NOBOX, RAPGEF4, RNF14, GATA6, PCGF5, ADORA2BP1, RP5-1055C14.6, GSTA4, ACP3, C2CD2, PHF10, MMD,
MFSD6, MCL1, RP11-809N8.5, SERINC3, ELK1, CYP2AB1P, DCAF12L2, TMEM164, HIF1A, ST3GAL4, SEMA3A, FOS, NPTX2, RUNX2, MORF4L2, CPM, C3orf36, VCF1, TECRL, GNS, PLP1, PRRG1, AMOTL1, NUDT16, CST2,
SOCS5, ADPRH, PROK1, FDX1, ME2, MYO1B, ACSS3, TMEM150C, NT5C1A, HPCAL4, WDR44, FOXO1, PPP1R15B, SMIM3, WI2-1896O14.1, MRAP, PRKCH, HMGCS1, GAPDHP74, SETDB2, RAB20, NKAIN1, PSD3, ABHD5, BBS12,
PWWP3B, GREB1L, RP1-229K20.5, PPM1L, SRPX, IRAK3, PTPRN, GPC6, NEK7, SSX2IP, CITED1, SFRP5, SERINC1, NTS, ELAPOR2, CSGALNACT1, CD99, UBR3, STOM, ITPRID2, NREP, JCAD, TMEM229B, TMEM37, WIPF3,
POT1, SLCO2A1, ZNF275, KIAA1958, WASF1, RP11-3B12.4, SIMC1, FOSB, LHCGR, NPY2R, PAM, SCML2P2, LINGO2, PKP2, NDFIP1, ARMCX3, ENTPD6, HSPB3, PTPRG, RP11-155G14.5, RAB11FIP3, TRPC3, MOCOS, CRISPLD2, KL,
JADE1, SMC6, HSPG2, JUN, TCAF2P1, HSD3BP2, MTCO1P39, DCAF8L2, PANK3, NPY5R, AMMECR1, RP1-206D15.5, AASS, CHST7, LRRC8A, WNK3, NCOA1, ANKRD22, ARHGAP42, UBE2FP1, AOC3, RP11-12D5.2, FGFBP2, ANO6, RP11-217F16.1,
PRKCA, RHBDD2, LACC1, RPL21P133, RP11-364B14.3, PWWP2A, IDI1, ADAMTS1, RP11-446H18.1, ARL6IP1, AFF4, KCTD3, CITED2, COG6, MTMR2, FUT4, NECAB2, DIRAS3, SNRPGP14, LCT, LDLR, CSDC2, ABCD3, DUSP5P1, PCSK6,
PJA2, ARHGAP6, GRB14, PANX1, PGAP1, TRBJ1-6, UBXN4, DUSP6, CDK19, EGR1, C1orf141, CBFB, CELA2B, SLC19A2, NSG1, FLVCR2, ACE2, TRBJ1-5, GPAT3, PTPN21, FBXL4, PTGES, GRAMD1B, TBL1X, EDEM1,
RP11-49I11.3, EPB41L4B, ESYT2, RP11-764I5.1, RHOBTB1, CCDC85A, CCBE1, UBA1, RHOT1, ARHGEF6, ARL5AP3, RASD1, MTNAP1, NPR3, MERTK, KLF6, MPP1, ARHGAP18, ZFR, LRRC8C, RHOB, KCTD8, RAB8B, SUN2, FGF12
